PFOCR Pathway Figure Associations 2023
Organism: Homo sapiens
Source: Harmonizome

SMAD2, SMAD3, SMAD4, SMAD6, SMAD7 (PMC1782267__F1; TGFB1-Smad pathway (Pathway Figure Optical Character Recognition, ))
ATF2, BMP7, SMAD1, SMAD5 (PMC2761106__F8; BMP7 signaling in the NZ (Pathway Figure Optical Character Recognition, ))
EGFR, GRB2, MTOR, PDK1 (PMC3088084__F4; Therapeutic effects can be monitored using DMR on scant cell populations (Pathway Figure Optical Character Recognition, ))
ICAM1, SKI, TRAF4 (PMC2886300__F2; Role of ROS in TNFA induced endothelial dysfunction (Pathway Figure Optical Character Recognition, ))
CD14, CD44, LBP, MMP13, MYD88 (PMC2806747__F1; TLR4 signaling pathway can be activated via GAG fragments requiring CD44 and MyD88 or through LPS, which requires MyD88, LBP, and CD14 (Pathway Figure Optical Character Recognition, ))
ADO, CD36, CD44, CD47, CHAD, VWF (PMC2257939__F2; Bimodal genes highlighted in KEGG ECM-receptor interaction diagram (Pathway Figure Optical Character Recognition, ))
F12, PF4, PLG, TF, TFPI (PMC1124928__F4; Coagulation, fibrinolysis, and angiogenesis in cancer (Pathway Figure Optical Character Recognition, ))
SMAD2, SMAD3, SMAD4 (PMC1322299__F1; Tweaking Microtubules to Treat Scleroderma (Pathway Figure Optical Character Recognition, ))
ICAM1, RELB, VCAM1 (PMC2864663__F5; Aging-related upregulation of NFKB signaling in VSMC (Pathway Figure Optical Character Recognition, ))
APAF1, BAX, CASP9, FAS (PMC2561962__F1; Ischemia induces cell death by several distinct pathways, and Hsp70 reduces all of these (Pathway Figure Optical Character Recognition, ))
JAK2, SOCS3, STRA6 (PMC3060239__F5; Model of the RBP-ROH/STRA6/JAK/STAT pathway (Pathway Figure Optical Character Recognition, ))
BAX, ERBB2, ERBB3, FAS (PMC2833311__F6; Signaling pathways involved in Alpha-TEA-induced apoptosis in human ovarian cancer cell lines (Pathway Figure Optical Character Recognition, ))
AKT2, GSK3B, RAC1, SRC (PMC2715958__F1; One possible pathway which regulates cell proliferation in response to strain on collagen (Pathway Figure Optical Character Recognition, ))
EPHB4, FOXE1, SHH (PMC2002564__F1; Arterial-venous specification in the developing embryo (Pathway Figure Optical Character Recognition, ))
ALAS1, CLOCK, NRF1, RORA (PMC2751986__F7; Rev-erbA/PGC-1A pathway regulating heme homeostasis (Pathway Figure Optical Character Recognition, ))
NOTCH1, NOTCH2, NOTCH3, NOTCH4 (PMC2851161__F1; The Notch signaling pathway (Pathway Figure Optical Character Recognition, ))
ERBB3, NRG1, NRG2 (PMC1681468__F6; Combinations of multiple states of complexes (Pathway Figure Optical Character Recognition, ))
BAD, GRB2, IGF1, IGF1R, IRS4, SHE (PMC2864432__F3; Insulin/IGF1 signalling pathways and AD (Pathway Figure Optical Character Recognition, ))
CCR5, CD4, CXCR4 (PMC2830970__F1; Schematics of the retroviral replication cycle (Pathway Figure Optical Character Recognition, ))
BAD, BAX, BID, BMF, DIABLO, FAS (PMC3161420__F1; Regulation of apoptosis by the BCL-2 family (Pathway Figure Optical Character Recognition, ))
AFM, OPA1, PINK1 (PMC2732569__F2; The role of PTEN-induced kinase 1 in mitochondrial dysfunction and dynamics (Pathway Figure Optical Character Recognition, ))
APC, CXCL10, OAS1, TG, TRIM21, TSHR (PMC3106338__F10; INTERFERON-ALPHA MEDIATES THE DEVELOPMENT OF AUTOIMMUNITY BOTH BY DIRECT TISSUE TOXICITY AND THROUGH IMMUNE-CELL RECRUITMENT MECHANISMS (Pathway Figure Optical Character Recognition, ))
ATF1, EGF, GRB2, MEF2D (PMC108819__F8; Signalling pathways for EGF activation of c-jun (Pathway Figure Optical Character Recognition, ))
GLS, LRG1, MID1 (PMC1525234__F6; Working model of regulatory mechanisms controlling cell death in response to mating pheromones (Pathway Figure Optical Character Recognition, ))
IL33, IRAK1, IRAK4, MYD88, TRAF6 (PMC3175149__F1; IL-33 release and signaling via ST2L (Pathway Figure Optical Character Recognition, ))
CCL22, F7, IL1B, IL4, TNF, VWF (PMC3145576__F5; Pathway analysis of proteins detected at elevated concentrations during time course analysis in lung following intratracheal instillation of 20 µg carbon nanoparticles (CNP) (Pathway Figure Optical Character Recognition, ))
CDK1, CSE1L, RAN, RCC1, TPX2, ZW10 (PMC3064560__F3; Analogue 3 also showed potent antiproliferative activity against the highly invasive non-small-cell lung cancer cell line CL1-5 with an ED50 value of 0.11 µM (Pathway Figure Optical Character Recognition, ))
CPT1A, FASN, SCO2, TIGAR (PMC2374962__F2; Regulation of glycolysis and fatty acid synthesis (Pathway Figure Optical Character Recognition, ))
DHFR, MTHFR, MTR, TYMS (PMC2819159__F2; Obesity, Diet and Risk of Non-Hodgkin Lymphoma (Pathway Figure Optical Character Recognition, ))
F10, F2, F9 (PMC3223033__F6; Schematic illustration of the main metabolic pathways based on the proteins identified in the citrus pulp chromoplasts (Pathway Figure Optical Character Recognition, ))
